inner CP in primary auditory cortex
Homo sapiens, Harmonizome dataset Allen Brain Atlas Prenatal Human Brain Tissue Gene Expression Profiles

Set type: tissue
Association: gene-tissue associations by differential expression of gene across tissues
Measurement: gene expression by microarray

High expression (898):
CRY2, ARHGAP15, MIR1-1HG, TESK2, PRKACG, FJX1, LGALS8, MFHAS1, ERCC6L2-AS1, PTPRK, PPP1R10, LRFN2, AREG, STC2, PATL2, ZNF282, TMEM187, AGPAT4, YPEL3, SPSB3, CNNM4, TNNI3K, ZGPAT, TNFAIP2, OR6N2,
CAND2, MACROD1, TDO2, ARHGAP32, SPPL3, SGTA, TARBP2, FAM241A, OR7G3, SERPINE3, TTLL12, ZNF775, MATCAP2, UBQLN4, SPATA31F3, MRPL10, EDARADD, KDM5C, PTPN5, OSBP, FHIP1B, DHX30, PITPNM2, PBX4, SRGAP1,
ZAR1L, KHDC4, CCDC17, SLC26A4, GNAZ, RABL2B, KIF16B, CNTNAP3, OR10AD1, BMS1P4, CABYR, C1orf87, ARMH4, LOC100129616, MRTFA, DGKI, GET4, CSMD2, MOGS, ACTN3, SMPDL3A, CSNK1E, SLC27A3, HEATR1, D2HGDH,
NOP56P2, ZNF239, GGA3, INPP5K, TMEM121, ZNF746, PCSK2, SF3A3, DUSP23, OR52N2, KLHL8, COG5, ARMC7, MAP3K12, EXOC3L4, FAM50B, RAPGEF2, SOSTDC1, OR8K1, DUSP26, SLC16A2, ZNF827, POLL, SERP2, KLHL22,
RNF5P1, CSK, RASGEF1C, TBC1D10A, RRP1, PKLR, RNF17, DYNC1I1, TEX36-AS1, GPRIN1, AICDA, ANKRD20A7P, COQ8A, ZBTB38, TUBGCP4, ACAP3, LINC01556, C4orf36, NXPE3, PA2G4, SLC25A29, NAG18, ACTL10, ISG20L2, OR8U9,
DUSP13B, ZNF784, ACTN2, FN3KRP, C19orf25, DNMT1, PER1, FASTKD4, UNC119, TMEM131, TMEM115, ANKZF1, FGF21, TMEM203, MED27, GPR157, CYTIP, GID8, SMPD1, MYLIP, FBXO46, RAB36, PISD, RASL11B, WDR6,
SGSM3, CCDC12, HK1, ARID3B, TRIML2, LRRC4B, CAP2, AXIN2, IER5L, CHERP, SLC8A3, PODXL2, RPRM, NFIL3, KLHL26, CD1D, CNRIP1, TSPO, COMMD5, NFKBIE, BAIAP2, EARS2, DLGAP1, NXNL2, TMEM161A,
RUSC2, ARMC12, QSOX1, LRRC9, ANKRD52, PATE2, BBC3, FLJ23867, HDHD3, AKAP8L, SETDB1, DNM3, LOC100129321, LOC389332, TKTL2, YJU2B, SGK1, STXBP2, SUGP2, TMEM145, DAPK3, RABL2A, EFTUD2, TMEM234, SESN2,
RAB40A, ASXL1, OR1G1, SERINC5, C11orf96, TRAF5, FOXP1, DDX28, MANEAL, AP5Z1, FAM32A, LRRC8E, LRRTM4, PPIEL, PCSK9, BHMT, PAFAH1B3, WHR1, GRB2, VPS28, PGK2, HDGFL2, SYT13, EXD3, GALE,
TPST2, WFDC11, CIAO3, SH2D4B, LOC100130093, KCNMB4, ATCAY, ATP2B2, POR, INO80, SUPT5H, LRFN4, AP2A1, NEURL4, CIZ1, GPR161, PRPF6, CALHM3, EPHB6, HMSD, PMM1, FFAR1, SPINK6, TBP, RBM24,
ST3GAL1, CADM3, HDGFL1, CHPF, KATNAL1, EIF2B5, LINC00334, FARSA, ADD2, SSBP2, PCED1B, PTDSS2, BCL2, LRRC8D, KAT8, EXOSC4, PHKA2, TXLNGY, ASB13, FBXO31, GRHL2, CERS4, RPL23AP64, OSBP2, LOC283588,
GZMK, LPAL2, DIXDC1, SDHAP1, TRPC4AP, GAS7, KIFC3, CXXC1, PANK4, LILRA4, ALDH3A1, TNKS2, TAAR5, WDR45B, AHRR, EMX1, PRPS2, HS3ST2, FLJ30901, R3HDM2, NEU1, RND1, SH3GLB2, FAM25A, LOC100131582,
SLC16A7, SPRR3, LINC01096, SLC25A12, UFSP1, TBC1D30, AKAP13, UBTF, ANLN, FGD1, KRTAP19-5, PIP4P1, CWC25, CDIPT, CARM1, MOSMO, LRSAM1, TUBAL3, CHRND, FBXO44, DMRT1, LRFN3, RNF5, RORB, TMEM108,
THRB, IFFO1, ARFRP1, RBFOX3, GART, E4F1, C9orf78, TTC9C, DMAP1, EXOC7, HHIPL1, SCARB1, PGS1, JMJD7, ARRDC1, SLC39A2, TRAPPC4, AAMP, ZNF34, ADAMTS9, GABRP, PIK3R1, JAML, MED16, FAM171A2,
ANAPC5, DPYSL4, GDF7, LOC388242, PTPN2, HECW1, GPR52, OPRK1, SAA2, PRR27, KRTAP21-2, BTN1A1, NOL4, TMEM102, RBM5, OSTN, RNF113A, TWF2, TRIM11, APPBP2, FABP7, ACAD8, AARS2, EXD2, IL1RAPL2,
SLC45A1, CDC34, SLC31A2, TECTA, SERHL2, LRWD1, PLSCR3, ARFGAP2, BCL2L1, PLCXD1, SESTD1, KCTD21, FAAP20, EIF3J-DT, CRSP8P, CORO1A, ANKLE2, BSN, GRK5, RYR2, ZDHHC14, VAV2, CNOT3, MBOAT7, NCOA1,
ADGRB2, TFIP11, PKNOX2, TMEM43, OSBPL1A, GPR176, SLC1A6, TSFM, FGFBP3, QTMAN, COX10, CPA3, RIMS4, OR51B5, NRL, CPVL, MED22, LINC00598, RMC1, PRPSAP2, CLASP1, INSR, NAGPA, LINC00668, ARHGEF18,
CXCR5, DHX16, KRTAP27-1, DNAJC14, MRM1, DDX41, SAP30BP, PEX11G, PELI1, HNRNPUL2, VSTM2B, ZNHIT2, FBXL6, C17orf58, MRM3, ACKR1, PREB, RAB35, PRRT1, IQCC, LRRC30, PTPN13, LOC284242, LOC100288315, LOC100132319,
MAST1, SLC9A1, RFPL1S, ARMC6, KALRN, DDX49, PRRC2B, ARHGEF11, CTDNEP1, RUNDC1, TEKT2, UBL4A, CRISPLD2, DLG3, XPO5, CCDC78, CTNND2, COG4, ZNF365, PNPLA3, POP7, INTS10, SCD5, PTOV1, AP1M1,
USP11, TTLL1, KCNT2, ANO3, MUC21, AAR2, H1-10, SLC39A4, PPP2R5A, NSG1, LONP1, NELL2, DOK5, RNF32-DT, NCBP2AS2, AGR3, SNX32, TUBGCP6, FAM171A1, LRRC2, SERHL, ARHGEF2, RNASE10, ZNF48, PIWIL2,
VPS33B, BABAM1, RPUSD2, MAP2K6, CNTNAP3P2, EIF6, ZNF554, NTHL1, XPC, RHCG, CCKBR, ERVMER34-1, GRK2, MYO9A, ZNF385B, LSM14B, WNT5B, OR2K2, INKA1, P2RX5, TOP1MT, PLEKHO1, ARID3C, QTRT1, SLC19A4P,
COP1, DACT3, AP1S1, MYT1L, USP21, LGALSL, CLN3, TMEM59L, FER, TBL3, CDK10, LRRIQ3, HTRA2, SRGAP2, LOC729603, MED18, TAF6, LINC02908, TTLL9, MON1A, BTBD6, BORCS6, STMN4, SCAND2P, USF1,
OR52K2, SLC61A1, HELZ2, RAC1, STUB1, TMEM132A, SDHA, ESS2, ALKBH4, PINX1, ZNF74, NUB1, DOK3, RNF215, MOB2, TECPR2, VMA12, JADE1, ZBTB34, BCS1L, PIAS4, TSPEAR-AS2, TMEM171, WDR83OS, NIBAN3,
WWC1, PRPF31, SPEM1, SLC26A4-AS1, PPP1R37, FHL3, UBE2R2, SQSTM1, USP26, LINC00900, SLC8A2, SIGIRR, OR8D4, NOX5, SPSB1, ZNF319, EBAG9, KTI12, TPPP, RNF25, PSMD3, GLRB, ZZEF1, CEP250, STRIP1,
KLHL4, VPS11, TBCD, ITPK1, ABI3BP, ZNF574, LPL, KDM4B, HMGXB3, MED15, APH1A, CAMKV, LAYN, ZBTB49, ZBTB17, ATP1A3, GABRA4, WDR1, ANKH, URB1, SLC9A5, NR2C2, GPATCH3, SART1, ECHDC3,
MAN1B1, NPR2, ZMYM3, LMO7, KLF11, ANKRD20A5P, ARHGAP20, C3orf80, OR2Y1, IL22RA2, TSC2, MAP7D1, WWTR1-AS1, ART4, SDF2, SCN7A, CHST15, EIPR1, ARHGDIA, CACTIN, NR2C2AP, HEXIM2, OR12D3, PNKD, USPL1,
AFTPH, SNAPC4, MPZL1, MTMR14, SHISA2, DOC2A, NDUFA10, TMEM150C, ZBTB7C, B3GALT6, BICRAL, GRIN3B, SPOUT1, HSD17B3, HTT, SLC5A4, PTER, KLHL29, FAM110A, AADACL4, FHL2, SLC35B4, KDM5D, SIRT4, TM6SF1,
SLIT1, NCAPH2, USP19, DIS3L2, CPNE6, LINC00615, LOC148709, POLR2G, CTU2, PAN2, TOP6BL, ACTL6B, USP6NL, MED25, ZMIZ2, KLHL30, ZNF416, LRP1B, PSMB5, SAT2, CHMP6, PIK3C2B, EOLA1, TRAP1, ARHGEF10L,
MAGEB16, MORC2, VPS26B, TUT1, RPS6KL1, NUDCD1, CKAP5, KCNQ5, UBOX5, LHX3, SI, NBEAL2, CAMSAP3, KLC1, WIPI2, GTPBP1, MBD5, MDH2, CELF1, RHPN2, SSMEM1, SEMA4G, ACP2, PPP2R2B, ZNF335,
CHPF2, OR6K2, PLXNA4, FLG, TEPSIN, SOCS3, TMED9, ZMYND15, CHN2, NECAB1, HOXC12, PAF1, EFL1, ARFGAP1, KRT8P41, TTC9B, BAD, MTR, TMC2, HSH2D, COQ6, SSBP3, AFG3L2, OR1F2P, ISYNA1,
TRAF4, KMT2B, ZFYVE27, BRPF1, GAA, ZNF497, DDX24, CNIH3, APBB1, NUDT4, SLN, LRRN3, GNB2, PPP2R1A, USP48, PLEKHM2, MAZ, NSG2, HS6ST1, PPP1CA, OSBPL6, WDR74, MAGED4B, TCEANC, MACO1,
TNPO3, CTDSPL, PPRC1, UBAP2, ZNF829, TPRA1, KLHL14, REXO4, ANO4, TMEM50A, ATP1A4, ST6GAL2, ST6GALNAC4, GYS2, OR10H2, MLXIP, ISLR2, KHDRBS3, KIF3C, RTL6, MEN1, PDGFC, AHCTF1, RSPO2, CRB2,
KAT5, SH2B1, SLC17A3, PRCC, YTHDF1, RCE1, TUFM, EFNA5, ANKS1B, TET2, GPR21, TSPAN16, MAPK8IP2, NKX2-6, EIF3C, CDC42EP4, SDF4, POLR2E, SEMA4C, MMACHC, AGFG1, ANKMY2, MGLL, PPP3CA-DT, MARCKSL1,
CTSF, DHX37, BCL6, AGAP3, OCIAD1, HMX2, ATP13A1, ENDOG, TAP2, LRRC14, THAP3, DLGAP4, SERBP1, EPHX4, CORO1B, LOC387820, TUBB3, ZNF324B, NOL7, SLC35A3, BRD3, ZFTRAF1, NCOA6, MCOLN1, DPPA5,
RUVBL2, NPRL2, ATP2B3, MZF1, CDK5RAP1, RIC8A, ZMYND8, EML1, GSK3A, PEX6, CYP2E1, C1orf74, ING5, ADCK5, NSFL1C, CACNA1G, COQ10A, LORICRIN, C1orf115, GALR3, SYBU, HIF3A, EXOSC5, LMTK3, MOSPD3,
MMP17, ZFAND5, CBX7, MARK3, PRDM8, SLC4A1AP, ACTR3B, NR4A2, HECTD3, NARF, NPY1R, MBLAC1, AFMID, SBK2, OR5M8, SEPTIN5, INHBA, SLC35F6, PRR23A, CACNA1C, CLPTM1L, GSTA4, KBTBD4

Low expression (609):
CLEC2B, JAG1, CD2AP, QTRT2, SEM1, SNX24, UBE3D, HLA-DRA, CASP5, POLR2M, RWDD1, ACOT13, CCL2, OAS3, WLS, DCUN1D4, PCGF5, PPIC, PARP14, ZNF790, ANGPT2, ELF1, DNAJC24, GCNT2, TCEAL9,
DIP2B, PABPC4L, TDRP, CCDC25, PDIA5, TPGS2, MFAP3L, RBBP8, MSH3, METTL8, LONRF3, ZBTB8OSP1, GPR4, DUSP16, ZNF432, CLMB, SLC39A8, TMEM79, TSLIG1, YES1, NPHS2, LOC100132062, PDK1, MCM8, AXL,
HERC5, ITPR2, SNX2, TEX9, EEA1, CHCHD7, AMPD3, PIK3R3, HLA-J, PLEKHG1, PRKD2, P4HA1, C5orf24, CATSPER2, PEX19, HIGD1B, PNP, IMMP1L, MFGE8, ANP32B, ATP5F1EP2, YME1L1, CD58, LAMB2, CARD8,
MYO6, COX7C, FLVCR2, HSPE1, TMTC2, CD27, SLC4A1, IQGAP2, FAM162A, RFX2, A4GALT, FAM199X, AKAP12, MARVELD2, GALNT7, CASP4, CREB3L2, GTF2H2B, UQCRB, ZNF608, PABIR3, SLC30A5, BST2, CA13, TCF19,
HSPE1P7, EDNRA, PGGT1B, RIMKLA, IRAK4, CLGN, OR1D5, OR2T6, NKD1, PLSCR1, CXCL8, TRIM21, FKBP14, SQOR, GM2A, UQCRBP1, BTN3A3, NEXN, FOXJ1, TPR, ADAM9, MIR99AHG, GINM1, SAMD9, FIBIN,
ATP5PF, LRRN1, TNFSF10, FLI1, MSH2, KLF12, NOSTRIN, TP53TG1, COL3A1, NEDD4, AGPAT3, MYCT1, PHF6, LAPTM4B, CNTLN, GOLPH3L, SNX13, ZNF702P, NOD2, RWDD4, CYLD, PRSS35, SMC5, MGAT5, ATP5ME,
CREBL2, CDK2AP1, MS4A7, SP110, SPOPL, CAB39L, SLC38A6, METTL21A, HLA-G, NIBAN1, SPTLC3, RFX5, CHURC1, ITPRID2, UBE2N, FGD5, DYNLRB2, HEPACAM, MFSD2A, COL5A2, OGFRL1, NXT2, TEK, ENTPD1, ABCA9,
COL1A1, B3GALNT2, MANEA, LILRA1, ZNF816, SLC6A8, CNST, SHC1, SS18, MOB1B, IFI44, OSTCP1, WEE2-AS1, POPDC1, WHAMMP3, ZNF704, RIGI, COL11A1, MTUS1, SAMD13, SLC16A6, EPAS1, TMEM182, HSD17B12, MEI1,
SNX8, ITPRIPL2, PYROXD2, BLTP3B, LOC100132705, ANKRD6, PLAU, GPX8, TDRD12, CFAP418, ASH1L, P2RY14, RSPH1, ITGA6, LOC100129455, SMAGP, C1orf54, SPARC, SIGLEC12, CDKN2B, IL16, CATSPER2P1, TRIM9, TNFRSF14, STAT6,
BAG3, DCAF12L2, IFI44L, COX7B, CRIP1, OR14C36, TPBG, NOX4, CD164, WDFY4, GPNMB, SLFN11, APC, GNA12, SERPINB1, ZC3H11A, WARS2, CNN3, ABCG2, MBTPS2, ANP32BP1, ZNF599, TESC, DHFR, SLC7A11,
PALD1, PDLIM5, CCL17, FAM3D, CENPE, ZNF267, CEP70, ARL17B, LOC729305, NXPE2, GNG11, HIBCH, VEPH1, AIMP1, FSTL1, ING3, CCT6B, DNAH9, CMTM2, NID2, GEMIN6, WDFY3-AS2, HACE1, CENPK, TACC1,
PCGF6, TTC14, FGF14-AS2, STAT5A, ARHGAP12, ATP4B, COL26A1, PPP1R1C, ARHGAP18, CHD6, LGALS1, CENPN, POLD4, COL4A1, ANP32E, MYBL1, DDX6, EML4, USF3, LRP4, PLS1, LHFPL2, BET1, ERBIN, GLB1L,
SLC40A1, ARHGEF35, FMO1, NKX6-2, CCDC88C, MAN1A1, LY96, TMEM236, CAMKMT, EHD2, CREM, PDE5A, SAMD9L, HLA-H, SKIL, RAD54B, SLC1A2, RAD23B, SVIP, CHEK2, USP40, PRCP, MORC4, ARL1, TC2N,
RARRES2, GJA1, PIGN, EXTL2, SLC31A1, PSMB8, APOBEC3F, ALDH1A1, ZBTB20, XAGE3, LINC01346, MMP2, CHST9, LCE3D, GJB2, CHD1L, CCDC15, ADGRA2, SPINK8, ATP5F1E, DNAJC3, CD14, RFC1, GIMAP8, CALD1,
UTRN, TOM1L1, ERAP2, SPATA3, RRBP1, PLA2G1B, MSN, MGC16275, SMAD6, ITGB4, CDC14A, FHL5, SLC30A7, ARID5A, ADGRF5, NBPF8, ITGB1BP2, DEFB124, SLC16A6P1, PTGDR2, PRDM5, STT3A, BBIP1, MYT1, LOC645166,
RASSF5, NOD1, SIDT1, HSDL2, PRSS12, LANCL3, LOC100288860, LINC00671, AZI2, TAP1, IGSF22, RNF11, C17orf107, RASEF, OGDH, PPIL4, BAZ2B, TMEM87B, CEBPD, TESMIN, TTF2, PIBF1, MRPL47, DARS1, SMC2,
ARFIP1, PAFAH2, SLC22A10, ICAM3, CASP10, NBPF10, GPX5, ANKRD19P, LINC00472, PCBD2, CCSER2, HRH1, ATP5PO, STK32A, SOX2-OT, BMP7, HMCN1, ADH1C, WNT5A, FOXC1, WFIKKN2, CNN1, CEP43, RGS22, RHBDL2,
WDR41, BCAN, DHODH, ACYP2, OVOS1P, ADRA1D, PDCD4, PPCDC, NDUFA6, BMP5, ZEB1, LOC100131294, OR9Q2, CD55, TXLNB, SLC16A12, EPCIP-AS1, LXN, RAB34, RELB, RGS3, MT1X, BACH1, BTBD3, CCDC89,
LMOD1, TYW3, HTATSF1, SEMA3D, WBP1L, VDR, COL1A2, CFAP68, RDH10, UBR1, ARL4C, TMBIM1, PLEKHA2, JKAMP, C2orf76, MYLK2, FCGR2A, APCDD1, PIGK, C1orf53, MAK16, PXN, SEPHS1, CGNL1, ZW10,
H1-7, LEPR, TIMP3, WASF2, ACER3, PGM5-AS1, LOC653602, ADAMTS16, PLAAT2, TYW1B, GOLGA8EP, MCF2L-AS1, MFAP2, VWA2, FBLN5, MAOA, TBC1D20, EFCC1, EHMT1, CENPC, PXDC1, GBP7, LRRC32, IFI27L2, TRIM25,
SLC37A2, KDR, CMPK2, PRPS1, DOCK8, LINC00926, FGFR1OP2, PTGFR, POLN, CDKL4, HLA-B, OLFM4, TANC1, MOB1A, CHEK2P2, IRF2, CDCA2, CSF2RA, CYBRD1, TMEM204, STX17-AS1, ITGA1, C11orf52, PEAK1, AHNAK,
CARF, ZWINT, SSR3, TMEM132C, MIR4435-2HG, S100A3, SPAG9, MFSD1, VASP, CEMIP, BBS2, WDR5B, INSIG2, SPCS3, ADAM28, NT5E, IL32, MOB3B, RBMS2, HIF1AN, OR2A2, TIMCC, PGM5, PBLD, FAR1,
NFE2L2, OR10J3, UNC5B, AP3B1, S100A2, ASB9, CKAP2L, FGGY, ZFX, SPMIP4, TMEM33, SORD, VPS4B, LOC100272217, HLA-C, TFPI, IFIT1, RBBP5, SEC14L2, ALG5, ROM1, PKD2, FAM194C, ITGAV, RAB18,
STK38L, NOC3L, PDSS1, C8orf74, NRIP1, C1GALT1C1, TRPM8, NLRC4, RAD51B, NDUFB3, CD44, CTSK, BPGM, POU2F1, STK17B, OSTC, CGA, PAG1, CIMIP5, CMTM6, NOS1, SH3RF1, UGT8, MRPL42, GGACT,
PUDP, LDAH, PAIP2, RPA3, ATP10A, CDC6, SLC12A8, NHLRC3, RABL3
